Disease: growth hormone treatment
Species: Homo sapiens
Database: DisGeNET, all sources
UMLS: C0744483
Class: Disease or Syndrome

Score 0.1 to 0.3 (1):
- GH1 (growth hormone 1)

Score below 0.1, mostly text-mined (19):
IGF1, GHR, RMRP, SHOX, RETN, ACAN, BCL2, COMP, CRK, FGFR3, GHRHR, IGF1R, IGFBP3, LIPE, LPL, UROD, ADIPOQ, B4GALT7, FAT4
